Organism: Homo sapiens
Source: Harmonizome dataset DISEASES Experimental Gene-Disease Association Evidence Scores
Set type: disease
Association: gene-disease associations by integrating evidence from experimental studies
Measurement: genetic association by data aggregation from genome-wide association and other genetic association studies

Genes (417):
G6PC2, MADD, HLA-DRB1, HLA-DQA1, ASCL2, RSBN1, IL2RA, SH2B3, ABO, RNLS, MICA, PCSK1, FN3KRP, NOTCH4, HK1, PRRC2A, LY6G6C, MPIG6B, BAG6, GPANK1, VWA7, ARAP1, NEU1, FTO, GCK,
HLA-C, MAEA, ERBB3, HFE, C2CD4A, TNXB, HLA-DOB, ATF6B, IKZF4, HSPA1L, ABCB11, PSMB9, WHR1, DDX39B, SKIC2, RNF5, APOM, MICB, SLC44A4, C6orf15, MUCL3, C6orf47, HECTD4, HLA-B, EHMT2,
NAA25, CLEC16A, MTMR3, HORMAD2, ADRA2A, CTLA4, HHEX, GCKR, FADS1, BCL11A, CTRB1, CTSH, PTPN2, CRY2, TMPRSS6, SNHG32, RPP21, GLIS3, RBM17, ABHD16A, MTNR1B, CETP, MUC21, LTA, APOC1,
NFKBIL1, TUBB, CENPW, AGPAT1, BLTP1, GSDMB, SLC2A2, LSM2, PPP1R11, PTPN22, BRD2, GIPR, NCR3, IER3, ABCF1, PROX1, CDKAL1, FITM2, SIRPG, FCRL3, TRIM26, HLA-DMA, PRRT1, TAP1, CD69,
ARPIN, IFIH1, PRKD2, POLR1H, GCC1, LY6G5B, PSORS1C1, LMO7, TRIM31, TRIM40, PSMB8, MEG3, TYK2, ZFAND3, LY6G6F, PRC1, PAX4, LARP6, HLA-E, HNF4A, DUSP9, OR5V1, AIF1, PPP1R18, SPC25,
PHYHIPL, THADA, NDUFAF6, TP53INP1, KCNJ11, SMARCE1, CCNQ, HLA-DPB1, IL10, IGF1, HLA-DPB2, OR2H1, SRR, JAZF1, H3C10, SPTA1, SGSM2, TH, C11orf65, RASGRP1, HLA-J, EFR3B, LOC399716, HMGA2, ATP11AUN,
SKAP2, HLA-DOA, OAS1, SPRY2, RING1, GRK5, MADCAM1, HLA-DPA1, DLL1, LAMA1, GAB3, HMG20A, CTBP1-DT, COBLL1, ANK1, CD226, CDC123, SLC30A8, PEPD, WFS1, NUPR1, ADAMTS9, COL1A2, ZMAT4, POU5F1,
APOB, SGCG, MAS1L, HNF1A, OASL, LY6G5C, KCNK16, CHCHD2P9, ST6GAL1, NPRL3, SDHAF4, C2CD4B, VPS26A, COBL, NOTCH2, H2BC15, ZNF438, ZNF311, ADCY5, TMEM163, FZD3, PSRC1, MTAP, UBASH3A, KCNQ1,
TCF7L2, PRKCQ, VPS13C, INS, SMARCAD1, SNX7, UMOD, IGF2-AS, C1QTNF6, IGF2, NOG, AHI1, DCD, SLC9B2, THSD4, PGM1, PCNX2, CXCR4, SLC39A10, TNFRSF11B, ARHGAP15, IL2, LPL, DNAH2, SEC61G,
CADPS, ZSWIM3, AP3B1, CAMTA1, DARS2, CETN3, TMEFF2, SASH1, PCNX1, HPSE2, ADAD2, FOSL2, IDE, AZIN1, SLC31A2, NALF1, COX6A1, PCBP3, NR1I3, BACH2, TSPAN8, LIPC, ZBTB20, HLA-DQA2, IGF2BP2,
SYT1, KCNK2, RPS12, STXBP6, RBM26, PPARG, SORCS2, EIF2B5, LPAR3, KIF11, RHOU, HNF1B, GALNT18, RBMS1, PDS5B, MPHOSPH6, ZNF385D, ZPBP2, BTG1, GABRG3, KCNU1, CCN4, TEDDM1, PDE1C, RBM38,
IL2RB, PALM2AKAP2, FGF4, PDE4B, AMPD3, SPATA31B1P, KCNC2, ZPLD1, PLAC9, TNP2, CACNA1D, ZBTB16, PPP2R2C, CNTN6, HFM1, ZFPM2, SNURF, TGFBR3, NTN1, GAS1, NCOA1, AKR1E2, SLCO3A1, MAP3K1, SCARB2,
ABCA1, KLHL42, CACNA1C, LIMK2, TBC1D21, VEGFA, CCBE1, ADIPOQ, HDAC9, HUNK, PRDM5, ANXA11, PTGFRN, PTH1R, ACHE, SHROOM2, TCERG1L, SYK, ZNF350, ADGRV1, CASR, TGFBR2, REEP3, CACNG2, SPECC1,
LONRF2, POM121L4P, MED13L, BPI, ARID1B, POU5F1B, DGKB, CCNJL, PDZD2, PTPDC1, SACK1B, ASS1P10, SEC23A, CDH13, EEF1E1, TMEM135, BNC2, CFB, ADAD1, PRKD1, TMEM61, SDHAF3, IGFBP3, SEC16B, IL1RAPL2,
PTPRM, PTPRD, AMY1A, AUH, SEZ6L, IL25, ALPP, VPS13A, SLC44A3, TCEAL2, STAC, SAP30L, CR2, XXYLT1, KCNA10, CHSY3, NMNAT2, CACNG3, PEX5L, SLC35B3, TRERF1, USP12, COL4A1, CAPSL, CHUK,
STK32C, PIEZO2, SLC19A3, IL7R, PRL, IL1B, CPVL, LINC00523, CDK1, ANKRD50, SI, ELMO1, CCDC33, ZNF239, MACROD2, TRAFD1, KLHL1, STUM, OR7E85P, ICA1, DLGAP2, MARCHF1, LPIN2, C8orf48, OLIG2,
ACP7, RPL6, WWOX, PLS1, CCDC92, KIAA1671, IL1A, PTPRR, ARGLU1, VAV2, TSPAN5, FOXP1, ULBP3, DSG3, ANTXR2, ZFAND6, ZNF608

Gene list: carbohydrate metabolism disease
An acquired metabolic disease that is characterized by abnormal carbohydrate metabolism. (Human Disease Ontology, DOID_0050013)
